Organism: Mus musculus
Source: RegNetwork

Targets (779):
Pbrm1, Ubap2l, Irf1, Sh2d3c, Slc36a3, Zfp933, Dnal1, Mllt6, Ankib1, Nbea, Cul5, Cblb, Pten, Kbtbd8, Tardbp, Map3k14, St18, Dll1, Susd6, Cic, Slc35f3, Ankrd28, Rnf2, Tdrd7, Slain1,
Skp1, Hbs1l, Rtca, Psd3, Lhx5, Stim2, Tshz3, Snip1, Usp24, Med13, Kcna4, Jarid2, Phaf1, Apcdd1, Nptn, Sos2, Lrig1, Fstl5, Vsig10, Mtmr4, Ubc, Akap12, Smad5, Zfp113, Vma22,
Runx3, Trps1, Ier3ip1, Rnpepl1, Trim2, Lclat1, Zfp704, Caprin2, Zfp410, Aak1, Tbcel, Twsg1, Sirt7, Wdr1, Setd1b, Map3k9, Ereg, Pik3ip1, Hadhb, Mbnl3, Osbpl11, Cdc14a, Syt1, Hc, St8sia5,
S1pr1, Fam43a, Nudt10, Btaf1, Trp53inp1, Mup3, Btbd10, Hrk, Mafb, Neurog1, Noct, Mex3d, Nup35, Mphosph9, Cxxc4, Braf, Hprt1, Mlxipl, Tbc1d8, Megf11, Tanc2, Mier3, Adamts20, Gpatch8, Nlrp4c,
Mgst3, Tmod2, Sox21, Mycl, Sowahb, Pitpnm2, Tfcp2l1, Dsel, Klhdc8a, Tgfbr1, Abca1, Bmpr2, Atf2, Taok1, Tle4, Prr14l, Ms4a4b, Kalrn, Lonrf1, Reps2, Dlc1, Arl8b, Gca, Rbfox2, G3bp2,
Arih1, Nap1l3, Fastk, Meox2, Golt1b, Wnt1, Vps37a, Stam, Akap1, Med12l, Mup2, Spopl, Mbnl1, Pcnx1, Fbxo28, Idh1, Stard13, Myt1, Phactr2, Zfyve26, Ppp2r5e, Lgalsl, Rnf145, Slc24a2, Mier1,
Syncrip, Akap7, Zmym2, R3hdm1, Zfp365, Ndel1, Tspoap1, Rab5a, Mpped2, Hivep1, Zhx1, Spart, Mapre3, Acer2, Zfp366, Adcy7, Spire1, Dock3, Mybl1, Endod1, Ero1b, Laptm4a, Stimate, Rgma, Acsl1,
Bcl7b, Pmepa1, Zfp784, Arap2, Kat7, Itsn2, Fmr1, Rab9b, Myb, AI316807, Slc6a5, Phf3, Cds1, Dennd10, Baz2a, Spty2d1, Plcb1, Tcf4, Tgfbr2, Tbl1xr1, Otx2, Jph3, Phf12, Snap25, Cxcl9,
Acsl4, Ppp6r1, Sall3, Wdr47, Rasd1, Itga9, Zfp652, Btg1, Rab14, Ccnl1, Ankrd44, Mfap3l, Fubp1, Col19a1, Pank3, Erc1, Ubl3, Ttc39b, Rai2, Adamts18, Cdk19, Tsga10, Stk11ip, Limd2, Sec61a1,
Katnbl1, Ube2d3, St6galnac5, Ankra2, Setd7, Ccnl2, Abraxas2, Bcl2l11, Sash1, Tnf, Rcc2, Adcy1, Adam12, B4galt5, Uts2b, Ube4b, Jcad, Ppp1r9a, Acvr1c, Znrf1, Dsc2, Syt2, Rnf38, Usp47, Rab12,
Ipcef1, Agfg1, Tia1, Csnk1g1, 2310057M21Rik, Arid4b, Itpkb, Inhbb, Tesk2, Maf, Lonrf3, Fndc4, Pdia3, BC057022, Tyw2, Jtb, Suv39h1, Acyp2, Chac1, Maml1, Tvp23a, St8sia3, Ptp4a1, Agtr1a, Rmnd5a,
Slc8a1, Nfya, Acbd5, Hoxa3, Insyn2b, Sh3gl2, Prr5l, Mecp2, E2f7, Ptprd, Creb1, Snx2, Casd1, Slc17a1, Psd, Card11, Sub1, Tmem178, Hecw2, Heg1, Pou4f1, Nr2c2ap, Acbd3, Fam171a1, Gcc1,
Numa1, Nacc2, Armc8, Arhgap12, Mat2b, Hs3st5, Ubn2, Zcchc14, Stox2, Hs3st1, Unc5cl, Znrf3, Peli1, Jade2, Cfl2, Vps29, Ppp6r3, Rapgef4, Cttnbp2, Gm15127, Tnfrsf1b, Thsd7a, Ube2n, Nr6a1, Zbtb7a,
Dcbld2, Tmem9b, Rab34, Ythdf2, Nfia, Edem1, Pip4p2, Eogt, Atp6v1b2, Sp1, Btbd3, Lin28a, Arx, Gpcpd1, Camta1, Nckap5, Cnot7, Socs5, Myt1l, Nsd3, Klhl20, Chmp3, Chic1, Arhgap1, Smoc1,
Ttyh3, Taf4, Tbrg1, Mup11, Pdgfra, Stx6, Mapk10, Rbbp8, Osbpl6, Zfp275, Cep120, Cnot2, Trim37, Nav1, Tent5b, Ccdc88a, Ddx6, Map4k4, Errfi1, Itpripl2, Mdfic, Npat, Otud4, Cnih1, Pfkfb4,
Caprin1, Epc1, Fermt2, Sgcb, Btbd7, Hbp1, Smad2, Rpa2, Bnip2, Kmt2a, Atp10b, Cd2ap, Cd69, Cnot4, Snx5, Jade1, Sel1l3, Kit, Hoxa5, Zfp91, Csf1, Sik1, Mfsd2a, Ldhb, Tcea1,
Arrdc3, Lrp8, Dgke, Bmpr1b, Fam13a, Lrp4, Robo2, Zfpm2, Togaram1, Macir, Tgfb2, Ulk2, Wasl, Nek9, Atrx, Myh10, Mtf1, Runx2, Prelid3b, Fbxo48, B3galnt1, Atg16l1, Pparg, Acvr1, Zbtb44,
Itga1, Cbfb, Dctn6, Zkscan8, Dmtn, Itpr1, Lnpep, Samtor, Ccl21a, Mapk1, Xrcc4, Tsnax, Gfod1, Rybp, Cenpo, Zbtb18, Cep97, Shisa5, Npepl1, Atg14, Myo5a, Hoxb3, Abcb7, Lcorl, Kmt5b,
Pip4p1, Neurod1, Tpp1, Tspyl2, Lrch1, Slmap, Ptprg, Zfc3h1, Memo1, Dnm2, Appl1, Rtn1, Grm7, Bach2, Wnt2b, Plaa, Ino80, Grb10, Nhsl2, Cnep1r1, Ccdc126, Ikzf5, Epc2, Has3, Kpnb1,
Rbsn, Tsc1, Bahd1, Acvr2a, Selenoi, Xlr, Ppp1r2, Habp4, Lrrtm2, Zfp367, Spock1, Mtcl1, Blcap, Brwd1, Lrp12, Nrarp, Elk3, Smarcd2, Tpm4, Mark3, Nfib, Atxn1, Pxk, Dlg2, Mfsd6,
Atp2b2, Eif4e, Usp8, Sgms1, Cpeb1, Fam20b, Ddx49, Rab1, Spats1, Ar, Qki, Nfic, Ccna2, Arhgap21, Tmem63b, Puf60, Il6st, Ankrd12, BC003266, Arfgef1, Frmd6, Mink1, Psap, Qser1, Phf20,
Calm2, Mtmr12, Arid5a, Cnr1, Cyb561d2, Skida1, Rnf125, Mlec, Isx, Ccny, Atl3, Afg3l2, Gap43, Pik3cb, Papss1, Ubqln2, Birc6, Vcf1, Scaf11, Rlim, Rap2c, Foxf2, Tnpo1, Lrrd1, Dynll2,
Slc25a32, Pate14, Gse1, Ppp2r1b, Rab11b, Srsf11, Atp11a, Mtln, Cltc, Mid1ip1, Erich3, Rbm33, Cep192, Pea15a, Igf2bp1, Ro60, Zic3, Arfip1, Spata2, Slf2, Gja1, Ak4, C1galt1, Impdh1, Socs6,
Rfx7, Ulk3, Dnajc18, Mpp3, Ahdc1, Taf4b, Garem1, Mb21d2, Lipa, Ube2d1, Gadd45a, Ccser1, Scn8a, Mup1, Kmt2b, Mllt10, Dcun1d3, Naa30, Sybu, Csnk2a1, Canx, Stk38l, Srsf7, Atrn, Map3k12,
Ago4, Itpk1, Zbtb7b, Mup5, Zfp282, Ephb4, Runx1t1, A630012P03Rik, Trim3, Kdm2a, Usp32, Txnip, Rnase2a, Vps37b, Zfp148, Hlf, Mup4, Tmem151b, Gda, Nrp2, Csmd1, Tmem50b, Enpp5, Snph, Ott,
Cluh, Zbtb4, Ugcg, Abcc5, Pcdh18, Scml4, Zeb2, Dennd4c, Dip2a, Nptx1, Nrsn1, E2f2, Trpc6, Ccl21c, Rictor, Ikzf4, Robo1, Eps15, Gucy1a2, Ncdn, Scrg1, Adam23, Snx27, Jakmip1, Myom2,
Clcn5, Rc3h2, Piga, Barhl2, Ldb2, St6galnac3, Tbc1d12, Polq, Bmp5, Ccdc85a, Gnpnat1, Lrp2, Chd9, Rab30, Clock, Cyld, Dennd1a, Naa50, Fen1, Timp2, Fut9, Chst1, Smoc2, Etl4, Sulf1,
Tob2, Map4, Spdl1, Tiam2, Bptf, Map2k1, Eda, Fam120c, Tnrc6b, Sphk2, Ralgps2, Usp33, Vegfd, Arhgef12, Ugt8a, Kdm7a, Nrbf2, Trp63, Ptpn14, Abhd3, Palmd, Clcn3, Zfp423, Cep170, Ldaf1,
Asxl2, Pafah1b1, Kcnj10, Tnrc6a, Ldlrad4, Ptprm, Fzd4, Ddhd2, Pwwp2a, Fosl2, Dcp2, Lrrc41, Sbno1, Ampd3, BC031353, Ralbp1, Med15, Dpf2, Prkaa1, Zfp800, Zfp217, Usp38, Aff1, Btf3l4, Dpysl2,
Armcx1, Rnf216, Efnb2, Kcna1, Trpc4, Rab5b, Tnrc6c, B230219D22Rik, Stxbp5, Wwp1, Kmt2c, Miga1, Adcy2, Zmat3, Zeb1, Dym, Pan3, Spen, Ptgfrn, Nhlh2, Erbin, Hivep2, Scrt1, Mmgt1, Arl6ip1,
Mapre1, Usp48, Daam1, Ube2d2a, Fam53b, Htr5a, Dicer1, Ucp3, Stc1, Szrd1, Stk39, Pdk4, Prnp, Pde1a, Matr3, Mup20, Miga2, Selenbp2, Ephb1, Relch, Srsf2, Ago1, Ubxn2b, Emx2, Spry4,
Eif4e2, Nol4, Sh3d19, Crppa

Regulator: mmu-miR-721 (microRNA 721)
